Gene list: MP_ABNORMAL_TRANSFORMING_GROWTH_FACTOR_BETA_LEVEL
Species: Mus musculus
Database: MSigDB 2026.2.Mm, Mammalian Phenotype Ontology
Description: abnormal concentration of a paracrine growth factor that has a potential role in embryonic development, cellular differentiation, hormone secretion, and immune function
Exact source: MP:0008836

Members (16):
Abcb4, Adam17, Cd44, Dmd, Dtx1, Grem2, Il1r1, Il4ra, Itgb3, Klra8, Lrrc25, Misp, Msmp, Slpi, Spon1, Tmem219
